# MESP1 (mesoderm posterior bHLH transcription factor 1)

Organism: Homo sapiens
Source: DoRothEA, low-confidence levels D and E
Confidence scale: A (highest, curated) to E (lowest, predicted from motifs or co-expression)

Confidence E, positive mode of regulation (517):
AARD ABHD1 ABHD11 ABHD14A ABHD14B ABHD15 ABHD8 ACAA2 ACADS ACOT13 ACOT2 ACOT4 ACOT8 ACSS2 ADISSP ADORA1 AGPAT2 AIFM1 AIFM2 AKR7A2 ALDH1L1 ALKBH7 AMDHD2 AMZ2 ANAPC11
ANTKMT APRT ARHGEF4 ARHGEF40 ARL2 ASPNAT ATP5F1D ATP5F1E ATP5IF1 ATP5MC2 ATP5ME ATP5MF ATP5MG ATP5MJ ATP5MK ATP5PO ATP6V0E2 ATP6V1E2 ATP6V1F ATPAF2 ATRAID AURKAIP1 BANF1 BHLHE40 BIN1
BLOC1S1 BLVRB BOK BOLA1 BOLA3 BRI3 BSG C14orf180 C15orf61 C19orf12 C19orf25 C1orf115 C1orf122 C8orf82 CALB2 CAMK1 CCDC106 CCDC167 CCDC85B CD320 CDK16 CEBPA CHADL CHCHD1 CHCHD10
CHCHD2 CHCHD5 CHID1 CHPF CIB1 CINP CISD3 CITED4 CLDN3 CLMB CLPP CNTFR COA3 COA8 COMTD1 COPRS COPS7A COPS9 COQ5 COQ9 COX14 COX17 COX4I1 COX5A COX5B
COX6A1 COX6C COX7A1 COX7C COX8A CPLANE2 CRAT CREB3 CRYL1 CSTB CTU1 CYB5A CYC1 DACT2 DBI DCTN3 DCXR DDT DGAT1 DGAT2 DGCR6L DHRS11 DHRS4 DHRS4L2 DMAC1
DMTN DNAJC30 DNAJC4 DNPH1 DPM3 DTX1 ECH1 ECHS1 ECI1 ECSIT ELMOD3 ELOB ELOVL3 ELP6 EMC6 ENDOG EPB42 EPHX1 ERCC2 ETFB FABP4 FAH FAM241B FBXL15 FBXO27
FBXW5 FIS1 FLYWCH2 FMC1 FNDC10 G0S2 G6PC3 GADD45GIP1 GAMT GARIN5A GAS2L2 GCAT GCHFR GDPD5 GFER GLI4 GLT1D1 GOLT1A GPD1 GPT GPT2 GPX1 GPX4 GTF3C6 GYG2
H1-2 H2AC8 H3C10 HACD2 HACL2 HADH HAGH HCAR2 HDDC3 HEBP2 HEPACAM HIGD2A HINT2 HMGCL HOOK2 HSD11B1L HSF4 IRX6 ISCA2 ISOC2 ITPKA JTB KCNE5 KCNIP2 KIAA2013
KLB KLHDC8B KLHDC9 KLHL31 KRT4 LAGE3 LAMTOR2 LAMTOR4 LGALS12 LHPP LIPE LONP1 LRFN4 LRP3 LRRC20 LRRC61 LSM4 MACROD1 MAGIX MALSU1 MANEAL MAP2K2 MAPK10 MAPRE3 MAPT
MCAT MCCC2 MCRIP2 MDFI MDH1 MDH2 MECR MED16 MELTF MEST METRN METTL21A METTL26 MGST3 MICOS10 MICOS13 MIEN1 MLXIPL MMAB MMP15 MMP24OS MPC1 MPC2 MPND MRAP
MRAS MRPL10 MRPL12 MRPL16 MRPL2 MRPL23 MRPL28 MRPL34 MRPL40 MRPL41 MRPL43 MRPL57 MRPL58 MRPS11 MRPS15 MRPS2 MRPS24 MRPS26 MRPS33 MRPS34 MRPS7 MSRB2 MTARC1 MTX2 MVB12A
MYO16 MZT2A MZT2B NAA38 NCBP2AS2 NDUFA1 NDUFA2 NDUFA3 NDUFA6 NDUFA8 NDUFAB1 NDUFAF3 NDUFAF8 NDUFB1 NDUFB10 NDUFB11 NDUFB2 NDUFB7 NDUFB9 NDUFC1 NDUFS5 NDUFS6 NDUFS7 NDUFS8 NDUFV3
NECAB3 NENF NFU1 NICOL1 NIPSNAP1 NLRX1 NMB NME3 NME4 NOL3 NPTXR NQO2 NR2F6 NRXN2 NSMCE1 NT5M NTHL1 NUDT14 NUDT16L1 NUDT8 NUPR2 OAZ1 OAZ3 ODAD3 OST4
PARK7 PC PCBD1 PCSK4 PDXP PEBP1 PECR PET100 PEX10 PEX11A PEX39 PFKFB1 PGAP6 PGLS PGM1 PGP PHPT1 PIGP PIN1 PLA2G5 PLAAT3 PLAAT5 PLD3 PLD6 PLEKHJ1
PLIN1 PLIN4 PLIN5 PMVK PNKD PNMA6A PNPLA2 POLR2E POLR2I POLR2J POLR2L POP5 PPCDC PPDPF PPP1R16A PPP1R1A PPP1R1B PRADC1 PRDX2 PRDX5 PREB PRR18 PRR5 PRR7 PRRT4
PTPMT1 PTPRF PTRHD1 PUSL1 PWWP2B QDPR RAC3 RARRES2 RBP4 RCC1L REEP6 REPIN1 RETSAT REX1BD RHOD RIDA RILP RNASEH2A RNF130 RNF157 RPL13 RPL23 RPL6 RPLP2 RPP25L
RPS19BP1 RPUSD3 S100A1 SAC3D1 SCD SCN1B SCRN2 SDHAF4 SDSL SELENBP1 SELENOW SERP1 SGK2 SHARPIN SIX5 SLC25A1 SLC25A10 SLC25A11 SLC25A20 SLC25A51 SLC29A2 SLC29A4 SLC2A4RG SLC33A2 SLC39A3
SLC46A1 SLC7A10 SLIRP SMIM1 SMIM20 SMIM26 SNRNP25 SORD SPAG7 SPATA24 SPMIP6 SPR SPRR3 SPTBN4 SPX SSC4D SSNA1 STARD10 STBD1 STMN3 STPG1 STUB1 SUOX SURF1 TACO1
TBC1D24 TBKBP1 TCF15 TECR TEX264 TF TGFBR3L THAP4 THAP8 THEM6 TIMM13 TIMM29 TM7SF2 TMCO4 TMEM101 TMEM120A TMEM132A TMEM141 TMEM14C TMEM160 TMEM161A TMEM223 TMEM230 TMEM254 TMEM256
TMEM52 TP53I13 TRADD TRAPPC5 TRAPPC6A TSPO TSR3 TST TTC36 TTC39A TWF2 TXN2 TXNL4A TYSND1 UBE2S UBL5 UBL7 UBTD1 UCP2 UQCC2 UQCC3 UQCC5 UQCR10 UQCR11 UQCRH
UQCRQ UROS VEGFB VPS37D WDR83OS WDR93 XTBD1 YBX2 YDJC ZFPM1 ZNF219 ZNF358 ZNF428 ZNF467 ZNF524 ZNF688 ZNF771
